MRPS30
Homo sapiens, miEAA, NPInter precursor

microRNAs (3):
- hsa-mir-194-2
- hsa-mir-148b
- hsa-mir-148a
